Organism: Saccharomyces cerevisiae S288C
Source: Alliance of Genome Resources disease annotations
Evidence codes: IEA electronic annotation

Associated genes (1):
- SME1 (mRNA splicing protein SME1): implicated via orthology, IEA based on SNRPE (Hsa), Snrpe (Rno)

Disease: lupus nephritis
A glomerulonephritis that is characterized by inflammation of the kidneys resulting from systemic lupus erythematosus.
Identifier: DOID:0080162
Synonyms: Lupus Glomerulonephritides; Lupus Glomerulonephritis; Lupus Nephritides; SLE nephritis; Systemic Lupus Erythematosus with Nephritis
Parent terms: is a nephritis; is a glomerulonephritis; is a systemic lupus erythematosus
